Transcription factor: AHR (aryl hydrocarbon receptor)
Species: Homo sapiens
Database: ChEA3 tissue library, lymphatic
Content: genes co-expressed with the factor in samples of this tissue

Co-expressed genes (300):
INPP4B, AC000367.1, IL1R1, ATAD2B, TNFSF11, RPS26P21, DENND5A, SUMF1, FYTTD1, RP11-217O12.1, GAB1, HCFC2, TIAM1, CDC42, LIF, SHPRH, ADGRD1, REV3L, TNFSF10, NCOA7, IL4I1, ENPP1, LST1, AC092881.1, CEP83,
IFITM2, SENP5, TRDC, TMEM106B, XCL2, GREM1, B3GNT7, ZFP36L1, PPP1R9A, SLC61A1, AHI1, BTBD9, RP11-254B13.4, LRRC4C, RAB11FIP1, OR7M1P, IFITM1, KRT86, ZBED6, NABP1, PLD6, DCUN1D1, KB-1396H2.2, MAML2, IL23R,
CRYBG3, FAM120B, CD200R1, LRTM1, EEF1A1P3, STARD3NL, NR6A1, MAFF, MSANTD4, SMAP1, RPL5P13, RP11-694O4.1, RTKN2, UEVLD, SCYL3, PRRG3, CD47, NCALD, SUCLG2P4, XCL1, SPINK2, KCNJ15, ZNF688, SULT1C5P, SPATA4,
LIN52, TXK, RP11-24B13.2, MARCHF6, BCAS2P2, HIF3A, RP11-526D8.11, USP8, HMGN1P14, GALC, KCNJ2, CD300LF, GLIPR2, AC008072.1, CYP24A1, ZNG1E, IPCEF1, RAPGEF6, HELZ, ELAPOR1, PTGDR, AC006509.7, ACTG1P14, TRGC1, CCDC170,
MYOG, VPS37A, PDE6G, TNFSF13B, MTRNR2L1, SRI, MTRNR2L12, TES, PRMT2IP, RARG, RGS16, LCMT2, SRGAP3, PRH1, RPS6KA6, MAST4, LYPD4, TBC1D31, TTLL10, ZNF81, BROX, TPST2, NEK8, LEKR1, TRGV9,
MLLT3, VMA21, CFAP251, KRT81, RP11-5N19.3, VWA5A, TSPAN31, TRIM13, SLC25A48, RP11-154D6.2, GIMAP6, ZNF302, WBP1LP1, MIXL1, PATE4, STK17B, AC107983.4, CPLX4, VLDLR, CLOCK, ST8SIA1, PIGM, FAM124A, CSTF1, SCIN,
RP3-499B10.3, TPK1, RP11-176H8.1, KDSR, BCAS1, CSF2, RUNX2, EXOC2, ACSBG1, NPAT, SERINC1, TECRL, KIT, CALHM2, SH2D1B, MTRNR2L7, RPL35AP32, WIPF3, RP11-16E23.4, PLEKHA3, SH3BGRL3, SDCCAG8, UBE2N, RHOXF2B, RP11-2H8.4,
CATSPER1, PAK2, TBR1, RPL31P33, PLD1, SCYL2, IL2RG, POGLUT2, AP000350.10, KLRF2, HNRNPMP1, CARMIL1, PTPN4, FXYD5, ASCC3, PNP, TNFRSF4, CAPG, TSPYL4, ATP5F1EP2, BAZ2B, NOTCH2NLA, ARHGAP15, EEF1A1P14, POLR3B,
RNF138P1, PIM2, MRPS36P1, TRAPPC8, GBP1P1, BNIP2, C8orf44-SGK3, RP11-1109M24.13, AP004289.2, AQR, ACP6, MTCYBP3, MBNL1, PLXNA4, MARVELD2, LHFPL5, FER, RPL7L1P9, FRS2, RP11-204C16.4, TADA1, AC023491.2, LSM3P4, AMFR, MARCKSL1P2,
NEK10, HSPA4, SLC60A2P1, RP1-164F3.8, RP11-113I24.1, SHOX, CFL1P4, SNAP29, ZNF292, LIPH, EMBP1, GIT2, RP11-15B24.5, TEC, ZNF484, RP11-123C21.2, ARL6IP5, PIBF1, SLC25A40, CASS4, CNOT9, BIVM, YWHAEP7, PHTF1, FBXL4,
IL17RE, ZNF597, ZBTB8OSP1, IGFL2, KDM5B, TSPAN32, HS3ST1, BLTP1, SLC35F6, CMTM6, MTND2P26, RP3-323K23.3, KLLN, RP11-452D12.1, GTF2H5, TMSB4XP4, RP3-497J21.1, IFNL1, TTC17, KBTBD2, CDKL1, BMP8B, ZC3H11B, B3GAT2, CDC42P2,
CACNA1A, SCAPER, ACTG1P19, ATE1, RP11-43D4.2, SYT2, STK31, TNF, ZNF654, CREB3L2, BTBD7P1, C5orf58, GNGT1, AKAP9, PLEKHN1, GPR83, LRRFIP1, KIAA0825, RP11-544M22.13, AC096949.1, GPR68, LDHAL6CP, EEF1A1P32, EMP3, KLRB1
